Gene list: mitochondrion (GO:0005739)
Species: Caenorhabditis elegans
Database: WormEnrichr library GO Cellular Component 2018
Set type: genes annotated to a Gene Ontology cellular component

Genes (299):
aars-1 aars-2 abhd-11.1 abhd-11.2 abtm-1 acaa-2 acdh-1 acdh-10 acdh-12 acdh-2 acdh-3 acdh-4 acdh-7 acdh-8 acl-11 acl-6 aco-2 acs-2 alh-13 alh-8 alkb-1 ant-1.1 ant-1.2 ant-1.4 apn-1
asb-1 asg-2 atad-3 atp-1 atp-2 B0035.15 bcat-1 bckd-1B C01G10.10 C02G6.2 C05C10.3 C08B6.8 C24D10.6 C27H6.9 C28F5.4 C30F12.2 C32E8.9 C34C12.8 C35B8.3 C35D10.17 C39B5.6 C50F4.12 C55B6.1 C56G2.4 cchl-1
ced-3 ced-4 ced-9 clk-1 cope-1 coq-2 coq-4 coq-5 coq-6 coq-8 cox-10 cox-6A cps-6 cpt-1 cpt-2 cpt-3 cpt-4 cpt-5 cpt-6 cri-3 crls-1 cts-1 cyn-1 cyn-3 dbt-1
ddx-15 dhfr-1 dhgd-1 dhod-1 dnj-10 dnj-15 dnj-18 dnj-21 dnj-9 drp-1 dtmk-1 eat-3 ech-1.1 ech-1.2 ech-5 ech-6 ech-7 egl-1 elac-2 emre-1 eppl-1 etfa-1 ethe-1 F20D6.11 F21C10.10
F22F7.2 F25B5.5 F40A3.3 F44E7.4 F45G2.9 F46B6.4 F46B6.6 F53A3.7 F53F10.1 F54A3.5 F54C8.7 F54D5.7 F56C11.3 F58A6.1 F58F12.1 fars-2 fecl-1 fis-1 fis-2 frh-1 fum-1 gars-1 gbh-1 gbh-2 gcst-1
gfm-1 gldc-1 glna-1 glna-2 got-2.1 got-2.2 gro-1 gsr-1 gst-42 gst-43 gstk-1 gstk-2 gta-1 hach-1 hadb-1 har-1 hars-1 hphd-1 hsp-6 hsp-60 iars-2 icd-1 icl-1 idha-1 isp-1
ivd-1 K02D10.1 K07C5.3 kat-1 kdp-1 kmo-1 kmo-2 lars-2 ldp-1 let-721 lhgd-1 lias-1 lig-1 lipt-1 lpd-8 mai-1 mai-2 mals-1 mce-1 mdh-1 mdh-2 mecr-1 mecr-2 mel-32 men-1
mev-1 miro-1 misc-1 mmcm-1 mml-1 mrpl-18 mrpl-37 mrpl-45 mrpl-55 mrpl-9 mrps-18B mrps-23 mrps-25 mrps-26 mrps-31 mrrf-1 mtcu-1 mtcu-2 mter-4 mtg-1 mtrf-1L mtss-1 mttu-1 mtx-2 ncx-9
ndua-12 ndub-2 nduf-6 ndus-8 nnt-1 nuaf-1 nuaf-3 nuaf-7 nuo-1 nuo-2 nuo-4 ogdh-1 oxa-1 pcca-1 pck-2 pdha-1 pdhb-1 pdpr-1 pgs-1 phb-2 pink-1 pnpt-1 polg-1 ppgn-1 pqn-24
prdh-1 prdx-6 prx-10 psd-1 ptps-1 pyc-1 R119.3 R11F4.1 rad-8 rars-2 rfk-1 rgs-5 ric-7 romo-1 sdha-1 sdhb-1 sir-2.2 sir-2.3 skn-1 sod-1 sod-2 sod-3 spd-3 spg-7 stl-1
suca-1 sucl-1 sucl-2 suox-1 T02G5.7 T05G5.5 T09A5.5 T10B11.6 T15B12.1 taco-1 tag-321 tfg-1 tin-9.2 trak-1 trm-1 trx-2 trxr-1 trxr-2 tufm-1 tufm-2 ucr-1 ucr-11 ung-1 W03F9.4 W09D10.4
wah-1 wdr-23 Y105E8A.20 Y106G6E.4 Y18D10A.3 Y25C1A.13 Y37E3.17 Y39B6A.3 Y39B6A.34 Y43E12A.2 Y44A6D.5 Y45F3A.9 Y47C4A.1 Y53G8AR.8 Y53G8B.1 Y54G11A.9 Y57A10A.29 Y62E10A.6 Y67H2A.7 Y70C5C.1 Y94A7B.11 yars-1 yars-2 ZC262.5
